Cryopyrin-Associated Periodic Syndromes
Homo sapiens, Rat Genome Database disease ontology annotations

A group of rare autosomal dominant diseases, commonly characterized by atypical URTICARIA (hives) with systemic symptoms that develop into end-organ damage. The atypical hives do not involve T-cell or autoantibody. Cryopyrin-associated periodic syndrome includes three previously distinct disorders: Familial cold autoinflammatory syndrome; Muckle-Wells Syndrome; and CINCA Syndrome, that are now considered to represent a disease continuum, all caused by NLRP3 protein mutations.

Identifier: DOID:9008464
Synonyms: cryopyrin-associated periodic syndrome; cryopyrinopathies; cryopyrinopathy; familial cold urticaria; familial cold urticarias; FCU
Parent terms: is a syndrome; is a Hereditary Autoinflammatory Diseases
Child terms with annotated genes: Muckle-Wells syndrome (2); CINCA syndrome (1); familial cold autoinflammatory syndrome (5); Cold Hypersensitivity (1)
Evidence codes: EXP inferred from experiment; IAGP association of genotype and phenotype; IDA direct assay; ISO sequence orthology

Genes annotated directly (8):
- PLCG2 (phospholipase C gamma 2): EXP from CTD; IAGP from ClinVar PMID:25741868; IAGP from ClinVar PMID:28492532
- IL1RN (interleukin 1 receptor antagonist): IDA PMID:16899778
- NLRC4 (NLR family CARD domain containing 4): EXP from CTD
- SLC6A5 (solute carrier family 6 member 5): ISO from OMIA PMID:21420493
- IL17A (interleukin 17A): treatment, IDA PMID:21637346
- NLRP12 (NLR family pyrin domain containing 12): IAGP from ClinVar PMID:25741868
- MME (membrane metalloendopeptidase): EXP from CTD PMID:12928894
- NLRP3 (NLR family pyrin domain containing 3): IAGP from ClinVar; IAGP from ClinVar PMID:11687797; IAGP from ClinVar PMID:11992256; 36 more

Further genes annotated to more specific terms (2):
RAPGEFL1, TRPA1
